Linear nevus sebaceous syndrome
Homo sapiens, Enrichr library Rare Diseases AutoRIF ARCHS4 Predictions

Set type: genes associated with a disease
Resource: https://amp.pharm.mssm.edu/geneshot/

Genes (200):
XPOT, UBFD1, ARCN1, KIFC1, UBP1, CKAP5, GCN1, HDLBP, INCENP, RRBP1, PBX2, SMARCD1, BAG6, SURF4, HNRNPUL2, STAU1, SLC38A2, HNRNPU, HNRNPL, ABL1, PANK3, MEPE, PTPN11, FAM120A, CANX,
SP1, CHD4, U2AF2, DVL3, SMG5, LARP1, TF, ACLY, GLUD1, SLC7A1, VAV2, PURB, LAMC1, ATXN2L, ATXN7L3, TCF20, GTF3C1, NEO1, NUP153, UPF1, NOP9, HUWE1, FGFR4, ANGPTL7, MINK1,
ACIN1, PTBP1, ANO6, CD2AP, ZDHHC5, SH3BP4, CERS2, SEC61A1, ILF3, SLK, ATP1A1, WNK1, SLC39A14, SFRP4, AP2B1, HTT, NACC1, CDC42BPB, BPNT2, NSD2, CCDC47, APOB, ZFP91, LMNB1, P4HB,
WWC2, NDST1, DYNC1H1, PKP4, CNOT12, GNB1, TMEM63B, PRKDC, UBQLN1, TASOR2, OMD, CHAD, CLTC, KHSRP, TJP1, GATAD2A, STRN, HIRA, CTNNA1, IPO7, RAD23B, SEC16A, TPX2, ARF3, SREBF2,
UBE3C, UBR4, PSMD3, NECTIN1, ACSL3, CALR, CNOT1, UGGT1, PTPRK, TEAD1, AJUBA, NUP205, SPTBN1, PRRC2B, ITIH2, EIF4G1, SSRP1, DIDO1, ASXL1, TM9SF3, ICMT, PERP, NCKAP1, PLOD2, HYOU1,
HNRNPUL1, TJP2, DSP, ARHGEF12, SNRNP200, DAG1, TRRAP, DDB1, ATRN, PDIA4, GANAB, HDGF, POFUT1, NCAPD2, DMP1, BLTP2, KDM3B, NOMO2, ANKRD52, HECTD1, EPB41L2, FLNB, SEPTIN9, NOMO1, FUBP3,
RALGAPB, CTNND1, MOGS, ARFGEF2, YAP1, TM9SF4, EIF3A, LMNB2, GPR107, IBSP, ISY1-RAB43, PRRC2A, HS2ST1, ADIPOR2, SUPT6H, SLC39A7, COL10A1, ZNF664, OSBP, ANLN, LRP5, STK24, LRRC59, TRIP12, FAM168B,
ACTN4, ZC3H7B, AFF4, KPNB1, KIF5B, SOST, NFE2L1, AKT1, PLCG1, FADS2, PRPF19, DDX42, ARHGAP35, PRPF8, MLEC, AP3D1, EIF3B, DOCK1, ETF1, MYO1B, LASP1, SRRM2, KDM5C, LMAN1, HNRNPA3
